Relations of Homo sapiens TBK1 in MSigDB transcription factor motif sets, through Pathway Commons

TBK1 has its expression controlled by CBFA2T2; CBFA2T3; RUNX1.